regulation of chromosome segregation
Mus musculus, Gene Ontology annotations

Any process that modulates the frequency, rate or extent of chromosome segregation, the process in which genetic material, in the form of chromosomes, is organized and then physically separated and apportioned to two or more sets.

Identifier: GO:0051983
Parent terms: is a regulation of cell cycle process
Regulates: regulates chromosome segregation
Child terms with annotated genes: regulation of sister chromatid segregation (106); positive regulation of chromosome segregation (31); negative regulation of chromosome segregation (40); regulation of homologous chromosome segregation (3); regulation of chromosome separation (76)
Aspect: biological process
Evidence codes: IDA direct assay; IEA electronic annotation; IMP mutant phenotype; ISO sequence orthology; ISS sequence or structural similarity

Genes annotated directly (12):
- Ppp2r2c (protein phosphatase 2, regulatory subunit B, gamma): involved in, IEA
- Ppp2r2a (protein phosphatase 2, regulatory subunit B, alpha): involved in, IDA (has input Mki67) PMID:39003739; IEA
- Zfp207 (zinc finger protein 207): involved in, ISS; IEA; ISO
- Wapl (WAPL cohesin release factor): acts upstream of or within, IMP PMID:23975099
- Ppp2r2d (protein phosphatase 2, regulatory subunit B, delta): involved in, IDA (has input Mki67) PMID:39003739; IEA
- Bub3 (BUB3 mitotic checkpoint protein): involved in, IDA PMID:19888327
- Kif2c (kinesin family member 2C): involved in, ISO
- Pum2 (pumilio RNA-binding family member 2): involved in, ISS; ISO
- Bub1 (BUB1, mitotic checkpoint serine/threonine kinase): involved in, ISO
- Ppp2r2b (protein phosphatase 2, regulatory subunit B, beta): involved in, IEA
- Pum1 (pumilio RNA-binding family member 1): involved in, ISS; IEA; ISO
- Kif2b (kinesin family member 2B): involved in, ISS; IEA; ISO

Further genes annotated to more specific terms (123):
Smarcc1 Anapc15 Zwilch Cdk1 Smarcd1 Chtf18 Rb1 Bcl7c Anapc4 Rmi2 Anapc1 Apc Dync1li1 Nek6 Klhl22 Cdc27 Spdl1 Ik Trip13 Smc4 Csnk2a1 Plscr1 Anapc11 Smc5 Haspin
Lcmt1 Numa1 Rcc2 Hnrnpu Riok2 Phf10 Psmg2 Chfr Cdc20 Ncaph2 Ska1 Sirt1 Cenpe Tpr Becn1 Fbxo5 Ncapg2 Cdk5rap2 Ube2u Nsmce2 Hecw2 Mad2l1bp Ttk Kat2b Zw10
Anapc2 Cep192 Anapc7 Cit Xrcc3 Kat5 Smc2 Actl6a Ccnb1 Prap1 Knl1 Zwint Iho1 Khdc3 Ncaph Bcl7a Gen1 Sirt2 Smarcc2 Dusp1 Ncapd2 Brd7 Tex14 Smarca4 Arid2
Cdc23 Hormad1 Spc24 BC005624 Csnk2a2 Ube2c Rad18 Atm Pbrm1 Arid1a Anapc5 Ndc80 Ncapg Smarcb1 Plk1 Usp44 Mos Dpf2 Dpf1 Incenp Smarcd2 Cul3 Kntc1 Nuf2 Cdc16
Smc6 Arhgap33os Cdca8 Tacc3 Actl6b Bub1b Ncapd3 Spc25 Bcl7b Smarca2 Mapk15 Prpf4b Smarcd3 Cdc6 Mad1l1 Actb Smarce1 Rad21 Birc5 Aurkb Ska3 Mad2l1 Dpf3
